Gene set: Heme oxygenase-1 deficiency ORPHA:562509
Species: Homo sapiens
Database: Enrichr library Orphanet Augmented 2021
Set type: genes associated with a disease
Resource: http://www.orphadata.org/

Genes (101):
- CTSA (cathepsin A)
- CDA (cytidine deaminase)
- SQOR (sulfide quinone oxidoreductase)
- IFNGR2 (interferon gamma receptor 2)
- ZMYND15 (zinc finger MYND-type containing 15)
- HLX (H2.0 like homeobox)
- MCOLN1 (mucolipin TRP cation channel 1)
- BATF2 (basic leucine zipper ATF-like transcription factor 2)
- PLAUR (plasminogen activator, urokinase receptor)
- SLC31A2 (solute carrier family 31 member 2)
- PLEKHO2 (pleckstrin homology domain containing O2)
- TMEM127 (transmembrane protein 127)
- MARCO (macrophage receptor with collagenous structure)
- SLC15A3 (solute carrier family 15 member 3)
- TNFAIP2 (TNF alpha induced protein 2)
- SLC49A3 (solute carrier family 49 member 3)
- SQSTM1 (sequestosome 1)
- STX4 (syntaxin 4)
- CTSD (cathepsin D)
- TNFAIP6 (TNF alpha induced protein 6)
- MGAT1 (alpha-1,3-mannosyl-glycoprotein 2-beta-N-acetylglucosaminyltransferase)
- CXCL1 (C-X-C motif chemokine ligand 1)
- TOM1 (target of myb1 membrane trafficking protein)
- FLVCR2 (FLVCR choline and putative heme transporter 2)
- LGALS2 (galectin 2)
- TFE3 (transcription factor binding to IGHM enhancer 3)
- RRAS (RAS related)
- ANPEP (alanyl aminopeptidase, membrane)
- GNS (glucosamine (N-acetyl)-6-sulfatase)
- CTSB (cathepsin B)
- NINJ1 (ninjurin 1)
- AQP9 (aquaporin 9)
- TSPO (translocator protein)
- IFI30 (IFI30 lysosomal thiol reductase)
- CD14 (CD14 molecule)
- MVP (major vault protein)
- LGALS3 (galectin 3)
- LY96 (lymphocyte antigen 96)
- PDCD1LG2 (programmed cell death 1 ligand 2)
- CXCL16 (C-X-C motif chemokine ligand 16)
- LIPA (lipase A, lysosomal acid type)
- UNC93B1 (unc-93B1 regulator of TLR signaling)
- CEBPB (CCAAT enhancer binding protein beta)
- SCPEP1 (serine carboxypeptidase 1)
- IL1R2 (interleukin 1 receptor type 2)
- LACTB (lactamase beta)
- FOLR3 (folate receptor gamma)
- SLC7A7 (solute carrier family 7 member 7)
- RHBDF2 (rhomboid 5 homolog 2)
- CTSZ (cathepsin Z)
- IL4R (interleukin 4 receptor)
- MAN2B1 (mannosidase alpha class 2B member 1)
- BRI3 (brain protein I3)
- RNF135 (ring finger protein 135)
- DRAM1 (DNA damage regulated autophagy modulator 1)
- SECTM1 (secreted and transmembrane 1)
- LRP10 (LDL receptor related protein 10)
- NFKB2 (nuclear factor kappa B subunit 2)
- TBC1D2 (TBC1 domain family member 2)
- HMOX1 (heme oxygenase 1)
- ICAM1 (intercellular adhesion molecule 1)
- SERPINB8 (serpin family B member 8)
- OSCAR (osteoclast associated Ig-like receptor)
- VASP (vasodilator stimulated phosphoprotein)
- BLVRB (biliverdin reductase B)
- S100A11 (S100 calcium binding protein A11)
- IL13RA1 (interleukin 13 receptor subunit alpha 1)
- NPC2 (NPC intracellular cholesterol transporter 2)
- GBA1 (glucosylceramidase beta 1)
- TNFRSF1A (TNF receptor superfamily member 1A)
- GLMP (glycosylated lysosomal membrane protein)
- ADM (adrenomedullin)
- ATP6V0E1 (ATPase H+ transporting V0 subunit e1)
- CYP27A1 (cytochrome P450 family 27 subfamily A member 1)
- IL1R1 (interleukin 1 receptor type 1)
- SMPDL3A (sphingomyelin phosphodiesterase acid like 3A)
- RELB (RELB proto-oncogene, NF-kB subunit)
- SRXN1 (sulfiredoxin 1)
- CEBPD (CCAAT enhancer binding protein delta)
- GRN (granulin precursor)
- KLF4 (KLF transcription factor 4)
- OSGIN1 (oxidative stress induced growth inhibitor 1)
- TGFBI (transforming growth factor beta induced)
- TNFRSF10C (TNF receptor superfamily member 10c)
- FTL (ferritin light chain)
- HS1BP3 (HCLS1 binding protein 3)
- TIMP1 (TIMP metallopeptidase inhibitor 1)
- CD300C (CD300c molecule)
- ABCC3 (ATP binding cassette subfamily C member 3)
- CD68 (CD68 molecule)
- ANXA5 (annexin A5)
- BCL3 (BCL3 transcription coactivator)
- RAB32 (RAB32, member RAS oncogene family)
- SIGLEC1 (sialic acid binding Ig like lectin 1)
- SIRPA (signal regulatory protein alpha)
- CDKN1A (cyclin dependent kinase inhibitor 1A)
- TCIRG1 (T cell immune regulator 1, ATPase H+ transporting V0 subunit a3)
- IL1RN (interleukin 1 receptor antagonist)
- MAP2K3 (mitogen-activated protein kinase kinase 3)
- TYMP (thymidine phosphorylase)
- ANG (angiogenin)
